Curated Gene Ontology annotations of one organism
Evidence codes: EXP inferred from experiment

phosphoglycerol geranylgeranyltransferase activity (molecular function, GO:0047294)
- ZPR_4469 (Geranylgeranylglyceryl phosphate synthase): enables, EXP PMID:24684232

Organism: Zunongwangia profunda SM-A87
